# CDX2 (caudal type homeobox 2)

Organism: Homo sapiens
Source: ChEA3 tissue library, upper GI
Content: genes co-expressed with the factor in samples of this tissue

Co-expressed genes (300):
MYO7B, CDX1, SOWAHA, ZNF511-PRAP1, SLC6A7, CHAT, ATOH1, URAD, KB-1247B1.1, MUC2, TMEM72, RP11-47A17.2, GAL3ST2, RP11-434H6.2, RXFP4, SPMAP2L, NXPE1, ZNF965P, RP11-578F21.6, SRD5A3P1, AC024060.1, FOXE3, RP11-382N13.3, ELOA2, NXPE4,
RP11-697N18.2, RBMXL3, HIRAP1, GSG1L, SDHDP2, CCDC92B, ALG1L8P, DUSP8P2, AC104073.1, RPS3P2, PRB1, BCRP8, PCDH8P1, KCNA6, AC017028.1, RP11-241M13.2, GPT, AMN, PVRIG2P, UGT1A13P, CHCHD4P4, RP5-998G20.1, FKBP1AP2, LGALS4, ABCG8,
NEU4, RP11-148O7.2, CDC42EP3P1, RP11-77K12.1, FAM47A, KIR3DS1, WNK2, CTC-344H19.6, AC129492.1, GRIN1, PCK1, RP11-15J10.9, RP11-7G12.2, CEACAM16, RP11-95J11.1, TRBV29OR9-2, RP11-43P8.2, H3-4, RP5-1061H20.3, RP11-328P23.3, YR211F11.2, RP11-212F11.1, AC092384.1, AGGF1P6, AC005838.2,
DDI1, MYL6BP1, FCGBP, DGKQ, AC018867.1, RP11-451H23.1, ITIH3, SLC32A1, RP11-172C16.5, TMEM238, AC096649.1, GP9, CTB-25J19.1, DISP2, RP11-560G2.2, SP8, NRSN1, RP11-62C3.10, RP11-613E4.4, MTCO3P9, REPS2, CA7, ANGPTL8, DADB-127H9.10, YTHDF1P1,
PHGR1, DGKZP1, WFDC6, OAZ2, RETNLB, RP11-440E5.1, HAND1, HTATSF1P2, PROB1, KCNJ9, RP11-407N17.2, AIFM3, STUM, RP11-641C17.1, RP11-823P9.3, ARHGEF10L, SPACA4, OMP, CTAGE14P, CTD-3222D19.2, RP11-343B22.2, TYRO3P, RP4-659I19.1, RP11-795J1.2, TUBAL3,
RP11-172C16.4, HOXA11, KLK15, NHERF4, MYO1D, CES3, RP11-141C7.3, RP11-349G13.3, AJM1, ABR, FOXD2, RP11-255H23.5, NPY4R, LLGL2, LEFTY1, OR2A13P, RP11-346C16.2, PPP2R2DP1, SNRNP70, MYH14, H2AZP6, CDHR1, C17orf100, ACSS2, PTGDR,
EIF4HP2, GULOP, ZFHX3, UBE2FP1, RP11-12J10.3, ATP2A3, LETM1P2, UGT1A9, ANKRD30BL, RNF113B, LA16C-360H6.2, SKOR2, RPL35AP30, NRARP, RP11-1007J8.1, MYO1A, PRELID1P3, PADI2, ZIC3, RP11-314N13.10, NEURL1, AGGF1P2, TRPM4, MOGAT2, CC2D1A,
CDSN, TPM3P7, RAB19, EPS8L3, USP35, SBF1P1, GUSBP8, CCNJP2, RP11-379I19.2, RP11-780M14.1, NOTCH1, RP11-678G14.5, CCDC87, CAPN15, TRAJ33, KCNV2, SLC25A6P3, RP11-476C8.2, MPST, BICDL2, RP11-807H22.6, HSD11B2, SH3GL1P2, EPPK1, THEM6,
BAIAP2L2, BUB1P1, IL17RE, ATF4P3, RP11-357K9.2, ANO7, RP11-110J1.2, DUX4L9, AC114812.5, RP11-424M22.1, MYO9B, HMGA1P2, RP4-800G7.3, RP11-169D4.4, RP11-443P15.2, HOXC12, TFAP2E, GPA33, SPIRE2, MAB21L2, RP11-497H16.5, SLC34A3, CTD-2547E10.3, RP11-208G20.3, CTD-2266L18.1,
NXPE2, TNFRSF14, GJB1, PCNAP1, AC009299.5, ZZEF1, TNRC18, LDHD, ITPKA, CFTR, RP11-80H5.5, CLDN3, LRRC26, DTX2P1, AC133644.3, HNRNPUL2-BSCL2, CHP2, GAPDHP27, RP11-354B3.1, BEST2, TRIM15, SATB2, RP11-181D18.4, ITM2C, RABL6,
ISX, VPS51, ARL2BPP7, RP4-775C13.2, ENTPD8, VIPR1, ADCY6, CTD-2012J19.1, MS4A12, GNG10P1, ZNRF2, SACK1E, ZBTB7A, KRT19P6, AC024937.4, KIF12, GAK, KIFC2, LONRF3, RP11-525G12.1, REXO1, TEP1, RP11-666F17.2, WFDC13, BTF3P12,
FRMPD2B, SLC39A5, EFNA2, RP11-178C3.8, CTC-398G3.6, HS3ST4, CRACR2B, SIPA1L3, RP11-49C9.2, ACADS, CEP170B, MICAL3, RP11-131O15.2, AC019206.1, GPR75-ASB3, STK11, ARHGEF16, HR, FBXL8, PKD1P1, RP11-98J23.1, RP11-731D1.1, CROCC, PLEKHG6, DDTP1
